# protein-lysine-acetyltransferase activity

Organism: Gallus gallus
Source: Gene Ontology annotations
Aspect: molecular function
Evidence codes: IBA biological aspect of ancestor; IEA electronic annotation

Catalysis of the reaction: L-lysyl-[protein] + acetyl-CoA = N6-acetyl-L-lysyl-[protein] + CoA + H+.

Genes annotated directly (3):
- ESCO1 (establishment of sister chromatid cohesion N-acetyltransferase 1): enables, IBA; IEA
- NAA50 (N(alpha)-acetyltransferase 50, NatE catalytic subunit): enables, IBA; IEA
- ESCO2 (establishment of sister chromatid cohesion N-acetyltransferase 2): enables, IBA

Genes annotated directly: enables, IEA (17):
- GTF2B (general transcription factor IIB)
- KAT6A (lysine acetyltransferase 6A)
- BLOC1S1 (biogenesis of lysosomal organelles complex 1 subunit 1)
- EP300 (E1A binding protein p300)
- HAT1 (histone acetyltransferase 1)
- A0A8V0X885
- NAA60 (N-alpha-acetyltransferase 60, NatF catalytic subunit)
- KAT2A (lysine acetyltransferase 2A)
- MCM3AP (minichromosome maintenance complex component 3 associated protein)
- KAT2B (lysine acetyltransferase 2B)
- NCOA3 (nuclear receptor coactivator 3)
- CREBBP (CREB binding protein)
- KAT6B (lysine acetyltransferase 6B)
- A0A8V0X4Y2
- A0A8V0X4X8
- NCOA1 (nuclear receptor coactivator 1)
- KAT7 (lysine acetyltransferase 7)

Further genes annotated to more specific terms (17):
ATF2, BRD1, BRPF1, BRPF3, CLOCK, ING3, ING4, JADE1, KAT14, LOC121111906, MEAF6, NAA40, PHF10, TAF1, TAF10, TAF9, USP22

Identifier: GO:0061733
Synonyms: peptide-lysine-acetyltransferase activity; peptide-lysine-N-acetylase activity; peptide-lysine-N-acetyltransferase activity; protein acetylase activity; protein acetyltransferase activity; protein-lysine-N-acetylase activity
Parent terms: is a protein N-acetyltransferase activity
Child terms with annotated genes: histone acetyltransferase activity (31)
